Transcription factor: BATF2 (basic leucine zipper ATF-like transcription factor 2)
Species: Homo sapiens
Database: ChEA3 tissue library, brain
Content: genes co-expressed with the factor in samples of this tissue

Co-expressed genes (300):
RP11-457P14.6, RP11-125O5.2, IFNWP4, OTC, RP11-205M3.1, RP11-93H12.3, IL23A, AC016717.1, MS4A15, OR51I2, AC010154.2, OAS3, OCM2, CYCSP4, SAMD9, RSAD2, ANKK1, RP11-10L12.1, SAMD9L, OAS2, RP11-552E4.5, MX1, IFIH1, AK2P2, IFIT3,
ISG15, HELZ2, CMPK2, OAS1, IFI6, RP11-848P1.7, PARP10, TGFA, WARS1P1, SOD3, EPSTI1, LGALS3BP, RP4-809F4.1, TAP1, RPS3AP23, HERC6, SPANXA1, SPANXA2, IFNL1, IFIT1, RP5-1100E15.4, SERPINB5, RP4-673D20.6, FGFRL1, NLRC5,
ZNFX1, OSTCP6, TAP2, STAT1, BST2, EIF4BP5, HLA-C, IFIT2, DHX58, DTX3L, OASL, FLG, UGT1A8, UBA7, CPA6, HLA-A, RP11-317B17.3, IFNL2, DISP1, CXCL10, PARP14, RIGI, PARP12, GBP1, PMEPA1,
CXCL1, TRIM25, MSANTD2P1, HCG4P11, RPS6KA1, ITGA3, IFI16, CTD-2299I21.1, CYP19A1, CTSZ, USP18, RTP4, WARS1, IFNB1, IFI44L, IFI44, YWHAZP8, KLF5, GDF15, IFI35, KRT80, PLXND1, ZNF212, IFNL3, CD70,
POLR2KP1, DDX60L, B2M, AC024060.1, HERC5, MX2, FURIN, RAC2, LGALS9, TRIM14, SAMHD1, TCIRG1, IFITM1, RP11-5P18.1, PDX1, HLA-B, RUNX1, TNFAIP3, UBE2NP1, IL11, ITPR3, AREG, MELTF, SHFL, RNF213,
HLA-E, F12, CTC-830E23.1, PML, APOL6, TICAM1, PXN, ADGRE5, AC007326.1, CHIA, IFI27, MET, ABCD1, LY6E, NT5E, AMN1, RP11-208G20.2, SOHLH2, TSHB, SLCO1B1, CXCL8, PIWIL1, ACTN4, PARP9, PYGB,
PLAAT4, TNFAIP2, PKM, C1R, LZIC, CTD-2012J19.2, TGFB1, RPS20P21, SERPINE2, C1S, PSMB8, SLCO1B3, GATA4, RORC, RP5-1115A15.2, LCE1E, STC1, CHRNA9, BTN3A1, RP1-290F12.3, LAP3, SLIT2, ADRA1B, FXYD5, PI4K2B,
PLSCR1, RP11-22B10.3, ADIRF, S100A16, HOXD10, RIN3, APOL3, RAD21L1, DDX60, TMSB4Y, CTD-2015H6.2, GBP2, RP1, RP11-146F11.2, ARTN, GJB2, ZAP70, SPANXD, PTHLH, G6PD, RP11-21G15.1, SLC4A2, ECE1, FERMT1, ARHGAP27,
AC009977.1, OSMR, UNC93B1, HOXD11, AC011155.1, CTSD, MAPDA, PIK3AP1, ANPEP, HSPE1P14, EHBP1L1, STAT2, SPATA31H1, GRN, SBNO2, NIBAN2, KLHDC7B, IRAK1, TRIM22, S100A11, IRF9, AC007237.2, MT2A, LTBP3, OGFR,
RPL35P2, CASP1, TXNP3, GMPR, PEX11G, CSF1, CARD16, LYPLA1P2, MAFK, SECTM1, VMO1, WDR1, GPRC5A, RP11-188C12.2, PLOD3, RP11-81H14.3, AKR1C1, TIMP1, TOR4A, MAP7D1, ACOT2, TPRG1, HCG4P7, CFB, GSS,
TNFRSF12A, TRIM47, RAVER1, PLAT, FOSL1, UBE2Q2P6, HHLA1, PERM1, NRP2, NHERF2, RBCK1, GPAT3, XXBAC-BPG246D15.9, MCRIP2, RHOC, H1-7, RP11-342F17.2, ERAP2, SDC4, LHCGR, ISG20, CPT1A, OCIAD2, COPG1, NFKB2,
CD274, SQSTM1, RP11-214K3.5, CGB8, RP11-443P15.2, MYOF, HCG4P5, LRRC38, NCOR2, LRRC34P1, TAPBP, CENPB, PIEZO1, IL15RA, ZMYND15, HLA-DOB, RP11-59H7.1, AC005534.6, PSMB9, EMP1, CTDSP1, RPS4XP9, PLP2, JADE2, C8G
